microRNA set: Leukemia Promyelocytic Acute
Species: Homo sapiens
Database: miEAA, miRWalk Diseases mature

microRNAs (5):
hsa-let-7a-5p, hsa-miR-107, hsa-miR-15a-5p, hsa-miR-21-5p, hsa-miR-223-3p
